Organism: Schizosaccharomyces pombe
Source: Gene Ontology annotations
Aspect: biological process
Evidence codes: IMP mutant phenotype

Genes annotated directly (1):
- mtl16 (methyltransferase Mtl16): involved in, IMP PMID:28525753

GO term: snRNA (adenine-N6)-methylation
The posttranscriptional N6-methylation of an adenine residue in an snRNA molecule.
Identifier: GO:0120049
Parent terms: is a snRNA modification
